Regulator: PARP1 (poly(ADP-ribose) polymerase 1)
Organism: Homo sapiens
Source: RegNetwork

Targets (61):
- IFNAR1 (interferon alpha and beta receptor subunit 1)
- NPM1 (nucleophosmin 1)
- CASP1 (caspase 1)
- JUN (Jun proto-oncogene, AP-1 transcription factor subunit)
- PARP2 (poly(ADP-ribose) polymerase 2)
- RELA (RELA proto-oncogene, NF-kB subunit)
- NCOA6 (nuclear receptor coactivator 6)
- FBN1 (fibrillin 1)
- CXCL1 (C-X-C motif chemokine ligand 1)
- PARP1 (poly(ADP-ribose) polymerase 1)
- PCNA (proliferating cell nuclear antigen)
- NUCLEOLIN (nucleolin multifunctional protein)
- THBD (thrombomodulin)
- CDKN1A (cyclin dependent kinase inhibitor 1A)
- POLA1 (DNA polymerase alpha 1, catalytic subunit)
- BUB3 (BUB3 mitotic checkpoint protein)
- SERPINF1 (serpin family F member 1)
- SNAI1 (snail family transcriptional repressor 1)
- FN1 (fibronectin 1)
- GZMB (granzyme B)
- RARA (retinoic acid receptor alpha)
- WRN (WRN RecQ like helicase)
- NFKB1 (nuclear factor kappa B subunit 1)
- MED6 (mediator complex subunit 6)
- XRCC1 (X-ray repair cross complementing 1)
- NEDD8 (NEDD8 ubiquitin like modifier)
- ZNF423 (zinc finger protein 423)
- MYBL2 (MYB proto-oncogene like 2)
- APTX (aprataxin)
- CENPA (centromere protein A)
- CTSG (cathepsin G)
- CDH1 (cadherin 1)
- HTR1A (5-hydroxytryptamine receptor 1A)
- HFE (homeostatic iron regulator)
- RXRA (retinoid X receptor alpha)
- RBM14 (RNA binding motif protein 14)
- BCL2 (BCL2 apoptosis regulator)
- SWAP70 (switching B cell complex subunit SWAP70)
- XRCC5 (X-ray repair cross complementing 5)
- SERPINE1 (serpin family E member 1)
- ERCC6 (ERCC excision repair 6, chromatin remodeling factor)
- SMARCB1 (SWI/SNF related BAF chromatin remodeling complex subunit B1)
- TP53 (tumor protein p53)
- POU2F1 (POU class 2 homeobox 1)
- PRKDC (protein kinase, DNA-activated, catalytic subunit)
- SH3BP2 (SH3 domain binding protein 2)
- SREK1 (splicing regulatory glutamic acid and lysine rich protein 1)
- BRCA2 (BRCA2 DNA repair associated)
- IFNG (interferon gamma)
- RPS3A (ribosomal protein S3A)
- DNAAF4 (dynein axonemal assembly factor 4)
- IL10 (interleukin 10)
- TCF4 (transcription factor 4)
- XRCC6 (X-ray repair cross complementing 6)
- LIG3 (DNA ligase 3)
- FOXO1 (forkhead box O1)
- E2F1 (E2F transcription factor 1)
- MACROH2A1 (macroH2A.1 histone)
- PARP3 (poly(ADP-ribose) polymerase family member 3)
- CENPB (centromere protein B)
- VIM (vimentin)
